# ectodermal dysplasia, ectrodactyly, and macular dystrophy syndrome

Organism: Danio rerio
Source: Alliance of Genome Resources disease annotations
Evidence codes: IEA electronic annotation

An ectodermal dysplasia characterized by ectodermal dysplasia, ectrodactyly, and macular dystrophy that has material basis in homozygous or compound heterozygous mutation in the CDH3 gene on chromosome 16q22.1.

Associated genes (3):
- cdh31 (cadherin 31): implicated via orthology, IEA based on CDH3 (Hsa)
- cdh28 (cadherin 28): implicated via orthology, IEA based on CDH3 (Hsa)
- cdh1 (cadherin 1, type 1, E-cadherin (epithelial)): implicated via orthology, IEA based on CDH3 (Hsa)

Identifier: DOID:0111649
Synonyms: ectodermal dysplasia, ectrodactyly, and macular dystrophy; ectodermal dysplasia-ectrodactyly-macular dystrophy; ectodermal dysplasia-ectrodactyly-macular dystrophy syndrome; EEMS; EEM Syndrome
Parent terms: is a autosomal recessive disease; is a ectodermal dysplasia; is a macular degeneration; is a Congenital Hand Deformities
